resistance to cilofungin
Schizosaccharomyces pombe, PomBase single-locus phenotype annotations

An increased chemical resistance phenotype observed in the vegetative growth phase of the life cycle in which cells grow in the presence of a higher concentration of cilofungin than normal.

Identifier: FYPO:0002162
Synonyms: resistance to cilofungin during vegetative growth; resistant to cilofungin
Parent terms: is a increased resistance to chemical during vegetative growth

Genes whose perturbation gives this phenotype (1):
- pck2 (protein kinase C Pck2): pck2+ (wild_type, Knockdown, cell growth assay) PMID:10504305
